# H3K36me3 liver mm9

Organism: Mus musculus
Source: Enrichr library ENCODE Histone Modifications 2015
Set type: genes marked by a histone modification in a cell type, from ChIP-seq
Resource: http://genome.ucsc.edu/ENCODE/downloads.html

Genes (1999):
0610009L18Rik, 0610030E20Rik, 0610040B10Rik, 1110038B12Rik, 1600012H06Rik, 1600020E01Rik, 1700007J10Rik, 1700008J07Rik, 1700012D01Rik, 1700019A02Rik, 1700034H15Rik, 1700034P13Rik, 1700042O10Rik, 1700045H11Rik, 1700048M11Rik, 1700067K01Rik, 1700084E18Rik, 1700086O06Rik, 1700094J05Rik, 1700101I11Rik, 1700109H08Rik, 1810008I18Rik, 2010320M18Rik, 2410004B18Rik, 2510039O18Rik,
2610020C07Rik, 2900076A07Rik, 3110009E18Rik, 3110021N24RIK, 3110040N11Rik, 3110070M22Rik, 3200001D21Rik, 4632427E13Rik, 4833420G17Rik, 4833422C13Rik, 4833439L19Rik, 4921511C10Rik, 4930404I05Rik, 4930413G21Rik, 4930455C13Rik, 4930478L05Rik, 4930502E09Rik, 4930507D05Rik, 4930524O05Rik, 4930533B01Rik, 4930539J05Rik, 4930563E18Rik, 4930565N06Rik, 4930573O16Rik, 4930579G18Rik,
4930590J08Rik, 4931403G20Rik, 4931431C16Rik, 4931440J10Rik, 4931440P22Rik, 4933400F21Rik, 4933406J10Rik, 4933416M07Rik, 4933422A05Rik, 4933427D14Rik, 4933431G14Rik, 4933433G15Rik, 5430405H02Rik, 5730405O15Rik, 5730480H06Rik, 6230400D17Rik, 6330418K02Rik, 6430550D23Rik, 6430562O15Rik, 6430706D22Rik, 9130401M01Rik, 9330020H09Rik, 9330151L19Rik, 9430018G01Rik, 9430060I03Rik,
A130010J15Rik, A230056J06Rik, A330023F24Rik, A330041J22Rik, A430090L17Rik, A530013C23Rik, A730008H23Rik, A830082N09Rik, A930007I19Rik, A930013F10Rik, A930019D19Rik, A930041C12Rik, Aatf, Abca6, Abcb6, Abhd1, Abhd3, Acaca, Acacb, Acad10, Acad11, Acadm, Acadvl, Acap3, Acat3,
Ackr4, Acly, Acmsd, Acnat1, Aco2, Acot12, Acox1, Acox2, Acox3, Acp2, Acrbp, Acsl1, Acsm1, Acsm5, Actb, Actg1, Actr1b, Adam1a, Adam4, Adamts9, Adcy10, Adgrl2, Adh1, Adh4, Adh5,
Adi1, Adig, Adnp, Adprm, Adra1b, AF357399, Afg2b, Afg3l2, Agbl2, Ager, Agfg2, Agl, AI182371, AI507597, AI597479, Airn, Akap5, Akap8, Akr1c14, Akr1c19, Akr1c6, Alas1, Aldh1a1, Aldh2, Aldh3a2,
Aldob, Alg10, Alg2, Alkbh3os1, Alkbh4, Ambp, Amigo3, Ammecr1l, Amotl2, Anapc1, Anapc11, Anapc2, Anapc5, Angel2, Angptl4, Angptl7, Ankrd12, Ankrd42, Ankrd49, Ankrd61, Aoc2, Aopep, Aox3, Ap2m1, Apba3,
Apbb3, Apoa2, Apoa5, Apoc1, Apoc2, Araf, Arel1, Arf6, Arfgap1, Arfgap2, Por, Arhgap23, Arhgap5, Arl16, Ash1l, Tat, Atf4, Atf5, Atf6b, Atg2a, Atg4d, Atg9a, Atic, Atosa, Atp23,
Atp5f1a, Atp5f1b, Atp5f1d, Atp5f1e, Atp5mc3, Atp5me, Atp5pb, Atp5pd, Atp5pf, Atp5po, Atp6ap1, Atp6v0b, Atp6v0c, Atp6v0c-ps2, Atp6v1h, Atp7b, Atrn, AU040972, Aup1, AV051173, Avil, AW495222, AY074887, Azgp1, B130034C11Rik,
B3galt1, B3galt4, B430010I23Rik, B4galt2, B4galt3, B930025P03Rik, Babam1, Bach2, Baiap2l2, Bax, Baz1b, Baz2a, Bbox1, Bbs10, BC002163, BC017158, BC020402, BC029722, BC039771, BC048609, BC051226, BC055324, BC090627, Bcat2, Bckdk,
Bcl3, Bcs1l, Bhlhe40, Bicral, Birc2, Bloc1s2, Bltp2, Bms1, Bnipl, Bola3, Brd8dc, Bricd5, Bscl2, Btbd19, Btbd6, Btf3, Bub3, C130036L24Rik, C1qtnf12, C2, C2cd2l, C2cd3, C3, C330013E15Rik, C330018D20Rik,
C530005A16Rik, C6, C730036E19Rik, C78339, C920021L13Rik, Cacna1d, Cactin, Cad, Camk2g, Camta2, Capn3, Casc3, Catsper2, Cbr1, Cbx8, Ccar1, Ccar2, Ccdc154, Ccdc169, Ccdc186, Ccer2, Ccl25, Ccn1, Ccnh, Ccnl1,
Cct6a, Cd302, Cd68, Cdadc1, Cdca5, Cdca8, Cdkn1b, Cenatac, Cend1, Cep135, Cep95, Ces1c, Ces3b, Cfap141, Cfap210, Cfap97, Cfl2, Chchd1, Chchd10, Chd2, Chd8, Chkb, Chml, Chp1, Chpt1,
Chrna10, Chtop, Ciao1, Cib1, Cibar1, Cideb, Cidec, Cirbp, Ckap5, Cldn20, Clec2d, Clec9a, Clhc1, Clic1, Clptm1l, Cmah, Cmya5, Cnbp, Cnih2, Cnot12, Cnot7, Cnppd1, Cnpy2, Cntf, Coa4,
Coa5, Coa6, Coa8, Coasy, Cog1, Cog4, Cog8, Col10a1, Commd2, Comt, Comtd1, Copa, Copb1, Cope, Copg1, Cops5, Cops6, Cops7b, Cops8, Coq3, Coq4, Cox14, Cox15, Cox17, Cox18,
Cox19, Cox20, Cox4i1, Cox5b, Cox6c, Cox7b, Cox7c, Cox7c-ps1, Cox8a, Cox8b, Coxfa4l2, Cps1, Cpt1b, Cpt1c, Cptp, Cr1l, Crlf3, Crtc2, Crybg3, Crygs, Cs, Cstf1, Scp2, Ctrl, Ctxn1,
Cul4a, Cul7, Cxcl1, Cxcl11, Cxcl12, Cxxc1, Cyb561d2, Cyb5a, Cyba, Cyc1, Cyp26a1, Cyp26c1, Cyp27a1, Cyp2a12, Cyp2c37, Cyp2c70, Cyp2d37-ps, Cyp2e1, Cyp2j5, Cyp3a11, Cyp4a32, Cyp4f15, Cyp4f17, Cyp7a1, Czib,
D030047H15Rik, D130020L05Rik, D17H6S53E, D4Ertd617e, D8Ertd738e, Daxx, Dbr1, Dclre1b, Dctn2, Dctn5, Dcxr, Ddi2, Ddx24, Ddx39b, DEAR1, Decr2, Depp1, Dhcr24, Dhcr7, Dhdh, Dhps, Dhrs1, Dhrs4, Dhx8, Diaph1,
Dis3, Dlat, Dmac2, Dmxl1, Dnaaf2, Dnah10, Dnajb3, Dnajb7, Dnase2b, Dnd1, Doc2g, Dok3, Gpt, Dqx1, Drg2, Dtnbp1, Dusp10, Dusp11, Dvl2, Dxo, E030024N20Rik, E230016M11Rik, E2f4, E330033B04Rik, Ears2,
Ech1, Echs1, Eci1, Eci2, Ecm1, Ect2l, Edem2, Edf1, Eef1a1, Eef1b2, Eef1g, Efnb3, Eid3, Eif1, Eif1a, Eif3j1, Eif3j2, Eif4a1, Eif4a2, Eif4a3, Eif4ebp2, Eif4ebp3, Eif4g1, Eif4g2, Elac2,
Elmo3, Elmod3, Elp1, Eme2, Emg1, Eml3, Endog, Eno1, Enox2, Ensa, Entpd7, Entr1, Eny2, Eogt, Epb41l4aos, Eral1, Eras, Erbb3, Erg28, Ergic3, Erlec1, Errfi1, Esrp2, Etaa1, Etfbkmt,
Etv3, Evi2a, Evi2b, Exd1, Exoc7, Exoc8, Exosc9, F12, F2, F2rl2, F3, F5, F830016B08Rik, Faap24, Fadd, Fam174c, Fam229a, Fam32a, Fam98c, Fan1, Fastk, Fastkd1, Fastkd3, Fat1, Fbrs,
Fbxo21, Fbxo22, Fcer1g, Fcgrt, Fchsd2, Fdx2, Fer, Fermt3, Fibp, Ficd, Fignl2, Fitm2, Fiz1, Fkbp1a, Fmo4, Fn1, Foxp1, Foxred1, Foxred2, Frey1, Frs3os, Fscn3, Ftcd, Ftl1, Ftsj3,
Fuom, Fus, Fxyd7, G0s2, G6pc1, G6pdx, Gabpa, Gadd45a, Gadd45gip1, Gapdh, Garin2, Garre1, Gas5, Gatad2b, Gba1, Gc, Gdap10, Gdap2, Gdpd3, Gfm1, Ggact, Ghitm, Ghrl, Gid8, Gimap9, Gjb1,
Glce, Glud1, Gm10007, Cycs, Gm10336, Gm10389, Gm10390, Gm10416, Gm10509, Gm10532, Gm10677, Gm10791, Gm10814, Gm1123, Gm11517, Gm11944, Gm12238, Gm12359, Gm13944, Gm14057, Gm15421, Gm15471, Gm15713, Gm16023, Gm16062,
Gm16291, Gm16548, Gm16576, Gm16617, Gm16907, Gm16973, Gm16982, Gm17066, Gm19395, Gm19461, Gm20199, Gm20300, Gm2518, Gm3086, Gm3219, Gm4285, Gm4566, Gm4841, Gm5512, Gm5801, Gm5901, Gm6402, Gm6525, Gm6548, Gm9079,
Gm9961, Gmip, Gna12, Gna13, Gnl1, Gnl3, Gnmt, Gnpat, Gnpda1, Gnrh1, Gns, Golph3l, Gosr1, Gosr2, Gp5, Gpd1, Gpi1, Gpn1, Gpn2, Gpr107, Gpr151, Gpr17, Gpr18, Gpr180, Gpr21,
Gpr52, Gps2, Gpt2, Gpx1, Gpx2-ps1, Gpx4, Gramd1c, Gramd2b, Grb14, Grem2, Grin2c, Gsdmd, Gsta3, Gstk1, Gsto2, Gstp1, Gtf3a, Gtpbp6, Gucd1, Gzmm, H1f6, H2bc26, H3f3b, Haao, Hacd2,
Hal, Hapstr1, Hax1, Hbs1l, Ppox, Hdac3, Hdac4, Heatr3, Heatr6, Hectd1, Hectd3, Helz, Hemk2, Hgfac, Hgs, Higd1b, Higd2a, Hint1, Hira, Hjurp, Hlx, Hmces, Hmgb2, Hmgcs2, Hmgn1,
Hmgn2, Hnrnpdl, Hnrnph1, Hnrnpul1, Hnrnpul2, Hp, Hpd, Hpx, Hsd17b1, Hsd17b4, Hsd17b7, Hsd17b8, Hsd3b2, Hsd3b3, Hsd3b5, Hsd3b7, Hsf5, Hsp90aa1, Hsp90ab1, Hspa13, Hspa8, Hsph1, Htr2b, Hyal1, Hyal2,
Hyal3, Hyi, Hyou1, Hypk, Iah1, Iars2, Icam4, Ide, Ifi27, Ifi27l2a, Ifi35, Ifitm5, Igf1, Igfbp1, Igfbp2, Igflr1, Igsf6, Ik, Il10rb, Il18bp, Il1a, Il20rb, Il4i1b, Ilk, Impdh2,
Inafm2, Ing4, Inhbe, Ino80e, Rif1, Ints11, Ints6, Ipo4, Iqcg, Iqck, Irak1, Ireb2, Irf1, Irf3, Irf7, Irf9, Irgq, Isyna1, Itga10, Itgb1bp2, Itih1, Itpr1, Ivd, Jmjd8, Kat5,
Kat8, Kbtbd7, Kcnip2, Kcnj13, Kcnj14, Kcnk7, Kcnrg, Kdelr1, Kdelr2, Khnyn, Kif20a, Kif4, Sco1, Klc4, Klf12, Klf2, Klhl21, Klhl41, Klhl9, Klkb1, Kpna2, Kpnb1, Ktn1, L3mbtl1, Las1l,
Lats1, Lcor, Lcorl, Ldha, Ldhal6b, Ldlrad1, Leap2, Lemd2, Lenep, Leng1, Leng8, Leng9, Lig1, Limd1, Lime1, Lin37, Lingo4, Lipt2, Lmf2, Lmln, Lnx2, LOC100504703, LOC106740, LOC547349, Lpgat1,
Lrit1, Lrrc4, Lrrc69, Lrrd1, Lrrn4cl, Lrsam1, Lsm10, Lsm14b, Lsmem1, LTO1, Ly6g5b, Lypla2, Lysmd4, Lztr1, Lzts2, Madd, Maf1, Mafb, Maged1, Maml1, Manf, Map3k13, Mapda, Mapk14, Mapkap1,
Marchf5, Marchf8, Marcksl1-ps4, Mars1, Marveld2, Mat2a, Matr3, Mavs, Mbd1, Mbd3, Mbd6, Mbl2, Mcfd2, Mcl1, Mdp1, Mea1, Meaf6, Med11, Med24, Med28, Med8, Men1, Mepce, Mettl18, Mettl21a,
Mettl25b, Mettl6, Mettl8, Mfng, Mgst1, Mia2, Micos13, Mid2, Mif, Mir101a, Mir101b, Mir103-1, Mir103-2, Mir106b, Mir107, Mir1192, Mir1249, Mir126a, Mir128-1, Mir1306, Mir133a-1, Mir135a-1, Mir140, Mir141, Mir144,
Mir146, Mir150, Mir15a, Mir15b, Mir16-1, Mir16-2, Mir17, Mir17hg, Mir18, Mir181a-2, Mir181b-2, Mir1839, Mir1843a, Mir1843b, Mir185, Mir186, Mir1892, Mir1894, Mir1896, Mir1898, Mir1902, Mir192, Mir1930, Mir1933, Mir194-1,
Mir1943, Mir1947, Mir1949, Mir1955, Mir1964, Mir1967, Mir1968, Mir1981, Mir1982, Mir199a-1, Mir19a, Mir19b-1, Mir1a-2, Mir1b, Mir200c, Mir207, Mir20a, Mir215, Mir219a-2, Mir21a, Mir22, Mir221, Mir222, Mir22hg, Mir23b,
Mir25, Mir26b, Mir27b, Mir2861, Mir290a, Mir291a, Mir291b, Mir292, Mir293, Mir294, Mir295, Mir29a, Mir29b-2, Mir29c, Mir302a, Mir302b, Mir302c, Mir302d, Mir3057, Mir3058, Mir3060, Mir3061, Mir3062, Mir3064, Mir3066,
Mir3067, Mir3068, Mir3074-1, Mir3076, Mir3082, Mir3087, Mir3094, MIR3096B, Mir30a, Mir30b, Mir30c-1, Mir30c-2, Mir30d, Mir30e, Mir3101, Mir3103, Mir3108, Mir3112, Mir32, Mir320, Mir324, Mir328, Mir331, Mir335, Mir340,
Mir343, Mir3473a, Mir3473c, Mir3473d, Mir3474, Mir350, Mir3572, Mir367, Mir374b, Mir374c, Mir3960, Mir3971, Mir421, Mir451a, Mir467f, Mir491, Mir5046, Mir505, Mir5101, Mir511, Mir5113, Mir5114, Mir5116, Mir5119, Mir5121,
Mir5123, Mir5134, Mir546, Mir568, Mir599, Mir664, Mir671, Mir674, Mir684-1, Mir686, Mir687, Mir702, Mir704, Mir706, Mir719, Mir744, Mir761, Mir874, Mir875, Mir877, Mir92-1, Mir93, Mir98, Mir99a, Mirlet7b,
Mirlet7c-1, Mirlet7d, Mirlet7f-1, Mirlet7f-2, Mirlet7g, Mknk2, Mks1, Mlx, Mob1b, Mocs2, Mocs3, Mgat2, Morf4l1-ps1, Mpzl2, Mre11a, Mrfap1, Mrpl20, Mrpl3, Mrps11, Mrps14, Mrps16, Mrps17, Mrps18b, Mrps18c, Mrps21,
Mrps26, Mrps27, Mrps30, Mrps34, Mrto4, Msantd4, Msh4, Msmo1, Mss51, Mst1, Mtarc1, Mtbp, Mtch2, Mterf4, Mtf1, Mtg1, Mtg2, Mtmr14, Mtmr9, Mto1, Mtrr, Mtx3, Mug1, Mug7-ps, Mul1,
Myd88, Mydgf, Myg1, Myl12b, Mylip, Myo15a, Myo18a, Naa10, Naa30, Naa35, Nagpa, Nap1l5, NAT6, Nat8f1, Nat8f2, Ncapd2, Ncaph2, Ncoa6, Ncor1, Ndor1, Drg1, Ndufa12, Ndufa3, Ndufab1, Ndufaf7,
Ndufb10, Ndufv3, Nedd4, Nek11, Nek9, Nelfe, Nemf, Neurl2, Neurl4, Nfs1, Nfya, Ngdn, Ngrn, Nherf4, Nhlrc3, Nif3l1, Nkiras1, Nlrc3, Nlrc5, Nlrp6, Nmrk1, Nmt1, Nnmt, Noazfp, Nol6,
Nol7, Nol9, Nom1, Nop14, Nop16, Nop2, Nop56, Nop9, Noxred1, Npff, Nploc4, Npm1, Npm3, Nprl2, Nr1d1, Nr1h2, Nr1h3, Nr1h4, Nr1i3, Nr2c1, Nr3c1, Nrbp2, Nrn1l, Nsd2, Nsd3,
Nsmf, Nsun2, Nubp1, Nubp2, Nudcd1, Nudt12, Nudt17, Nudt21, Nxf1, Oaf, Ociad1, Ogfod1, Oip5os1, Ormdl1, Ormdl2, Ormdl3, Os9, Osgep, Osgepl1, Otud4, Ovca2, P4hb, Pabpc1, Pabpc4, Pabpn1,
Paf1, Pah, Paip2, Palb2, Paox, Parn, Parp10, Parp2, Parp9, Parpbp, Particl, Patl1, Pbdc1, Pcbd1, Pcbd2, Pcbp1, Pcbp4, Pcid2, Pck1, Pdcd2, Pdf, Pdhb, Pdia3, Pdia6, Pdrg1,
Pds5a, Pdzd11, Pelo, Pex11b, Pex5, Pfdn2, Pfkfb2, Pgam5, Pgbd1, Pgghg, Pgpep1, Phaf1, Phax, Phb1, Phb2, Phf11c, Phf20l1, Phf23, Phf3, Phf5a, Phf7, Phldb3, Phospho2, Phrf1, Phykpl,
Pibf1, Pick1, Pid1, Pigc, Pigo, Pigw, Pik3ca, Pim1, Pim3, Pin1, Pip4p1, Pip5kl1, Pja1, Plcxd2, Plekha5, Plekha6, Plekhj1, Plin2, Plin4, Plin5, Pln, Plpp3, Plpp5, Plrg1, Pm20d1,
Pml, Pnldc1, Pnn, Pnpla2, Pnpla6, Pnpla8, Pofut2, Pofut4, Poglut2, Polg2, Polr1h, Polr2c, Rbp4, Polr2k, Pomgnt1, Pon3, Ppan, Ppcdc, Ppfibp2, Ppia, Ppib, Ppid, Ppie, Ppif, Ppifos,
Ppih, Ppil3, Ppil4, Ppil6, Ppip5k1, Ppm1f, Ppp1ca, Ppp1r10, Ppp1r11, Ppp1r35, Ppp1r3b, Ppp2r2a, Ppp2r5b, Ppp4r1l-ps, Praf2, Prdm4, Prdx1, Prdx2, Prdx3, Prdx5, Prdx6, Preb, Prelid1, Prelid3b, Prickle3,
Prkcsh, Prkd2, Prkrip1, Prmt5, Prmt7, Prorsd1, Proz, Prpf40a, Prpsap1, Prr22, Prr3, Prrc2a, Prss53, Psd3, Psenen, Psmb10, Psmc1, Psmc5, Psmd13, Tep1, Ptk7, Ptprcap, Ptrhd1, Pttg1, Puf60,
Purb, Pwwp2a, Pwwp3a, Pxmp2, Pygo2, Pzp2, Qars1, Qng1, Qrich1, R3hdm2, Rab24, Rab30, Rab3gap1, Rab7, Rabggta, Rabggtb, Rack1, Ran, Ranbp1, Ranbp10, Ranbp6, Rbak, Rbbp4, Rbbp6, Rbm15b,
Rbm3, Rbm3os, Rbm4, Rccd1, Rce1, Rdh5, Rdh7, Recql5, Reep2, Rep15, Resf1, Rex1bd, Rfxap, Rgr, Rhof, Rhot2, Ric8a, Rilp, Rin2, Rinl, Rlf, Rlim, Rmc1, Rnf111, Zfp36,
Rnf225, Ropn1l, Rp9, Rpl10, Rpl11, Rpl12, Rpl13, Rpl14, Rpl15, Rpl17, Rpl18, Rpl19, Rpl21, Rpl22, Rpl22l1, Rpl23, Rpl24, Rpl26, Rpl27, Rpl28, Rpl29, Rpl30, Rpl31, Rpl32, Rpl34,
Rpl35, Rpl36, Rpl36al, Rpl37, Rpl37rt, Rpl38, Rpl39, Rpl7a, Rpl7l1, Rplp0, Rplp1, Rplp2, Rps10, Rps11, Rps12, Rps13, Rps14, Rps15, Rps16, Rps17, Rps18, Rps19, Rps20, Rps23, Rps24,
Rps25, Rps26, Rps27, Rps27l, Rps27rt, Rps28, Rps29, Rps6, Rps6ka4, Rps6kb2, Rpsa, Rpusd2, Rpusd3, Rpusd4, Rraga, Rrp1, Rrp8, Rsl24d1, Rsph9, Rtca, Rtp3, Rtp4, Rtraf, Rusc1, S100a1,
S100a16, Sack1e, Sarnp, Scaf1, Scarb2, Scarf1, Scarna10, Scarna3a, Scarna3b, Scarna8, Scarna9, Scnn1a, Sco2, Scrib, Scrn2, Scrn3, Sdc4, Sdhaf2, Sdhd, Sdr42e1, Sec61a2, Sec61b, Sec61g, Secisbp2, Selenok,
Selenos, Senp3, Sepsecs, Serpina4-ps1, Serpinf2, Serping1, Setd1a, Setd1b, Setdb1, Sf3a3, Sfpq, Sfr1, Sfxn4, Sgms2, Sh2b1, Sh3bgrl3, Sh3bp5, Shfl, Shprh, Sidt2, Sigmar1, Sike1, Sipa1, Sirt3, Sirt5,
Sirt7, Slbp, Slc25a10, Slc25a11, Slc25a17, Slc25a18, Slc25a2, Slc25a34, Slc25a39, Slc25a45, Slc25a47, Slc25a5, Slc26a1, Slc27a2, Slc27a3, Slc27a4, Slc27a5, Slc2a4rg-ps, Slc30a1, Slc35e2, Slc37a4, Slc38a2, Slc38a3, Slc38a6, Slc39a1,
Slc39a2, Slc39a3, Slc39a7, Slc3a2, Slc44a3, Slc47a1, Slc47a2, Slc50a1, Slc52a2, Slc5a3, Slc5a5, Slc61a1, Slc7a2, Slc7a6os, Slco1a1, Slfn5os, Slfnl1, Slx4, Smad7, Smarcad1, Smc3, Smg8, Smim18, Smim41, Smim5,
Smim7, Smu1, Snapc3, Snapc5, Snd1, Snhg1, Snhg3, Snhg4, Snhg5, Snhg6, Snhg7, Snhg8, Snhg9, Snora15, Snora16a, Snora19, Snora20, Snora21, Snora23, Snora24, Snora26, Snora28, Snora2b, Snora30, Snora31,
Snora33, Snora34, Snora36b, Snora41, Snora43, Snora44, Snora52, Snora5c, Snora61, Snora62, Snora64, Snora65, Snora68, Snora69, Snora70, Snora74a, Snora75, Snora78, Snora7a, Snora81, Snord100, Snord11, Snord110, Snord111, Snord12,
Snord15a, Snord15b, Snord16a, Snord1a, Snord1b, Snord2, Snord22, Snord32a, Snord33, Snord34, Snord35a, Snord35b, Snord38a, Snord42a, Snord42b, Snord45b, Snord45c, Snord47, Snord49a, Snord49b, Snord4a, Snord52, Snord57, Snord64, Snord65,
Snord66, Snord67, Snord68, Snord69, Snord70, Snord71, Snord72, Snord73a, Snord73b, Snord83b, Snord85, Snord87, Snord88a, Snord88c, Snord89, Snord90, Snord91a, Snord92, Snord99, Snrk, Snrpa, Snx16, Snx17, Snx22, Snx25,
Acat2, Sod1, Sorbs2os, Sord, Spag1, Spata25, Spata33, Spcs3, Sphk2, Spmip1, Spmip10, Sppl2a, Sprtn, Sptbn1, Sptbn2, Sra1, Srd5a1, Srek1, Srp14, Srp19, Srp68, Srp72, Srsf2, Ssbp1, Ssbp3,
Stk35os1, Stkld1, Stmn1-rs1, Strbp, Stxbp2, Sucla2, Suds3, Sult1a1, Sumf2, Sumo2, Supt16, Supt20, Syf2, Synj1, Szt2, Taf7, Taok2, Tas1r2, Tas1r3, Tatdn2, Tbc1d22bos, Tbcel, Tbxa2r, Tcp1, Tcta,
Tdo2, Tdrd7, Tedc2, Tefm, Ten1, Tent5a, Tent5d, Terf2, Tesmin, Tex22, Tex261, Tex54, Tfam, Tfip11, Tfpi2, Tgfb1i1, Tgfbr3l, Thoc2l, Thumpd1, Ticam1, Tigd2, Timd2, Tln2, Tm6sf2, Tma7,
Tmc4, Tmem106a, Tmem150a, Tmem167b, Tmem176a, Tmem176b, Tmem179b, Tmem183a, Tmem185b, Tmem200b, Tmem203, Tmem205, Tmem208, Tmem210, Tmem214, Tmem219, Tmem223, Tmem230, Tmem237, Tmem240, Tmem242, Tmem25, Tmem258, Tmem267, Tmem38a,
Tmem41b, Tmem50a, Tmem81, Tmf1, Tmprss6, Tmsb4x, Tmx2, Tmx3, Tnfrsf18, Tnfrsf4, Tnks, Tob1, Tomm22, Tomm40, Tomm6, Tprg1l, Tprkb, Traf4, Trafd1, Trappc6b, Triap1, Trir, Trmo, Trmt10c, Trmt112,
Trmt9b, Trp53inp2, Trp53tg5, Trub2, Tsku, Tsnaxip1, Tspan31, Tsr1, Tssk3, Tstd1, Ttc19, Ttc27, Ttc36, Ttc38, Ttc39c, Ttc4, Ttc9c, Tti1, Tti2, Ttyh2, Tuba4a, Tubgcp5, Tubgcp6, Tufm, Tug1,
Tusc2, Tut1, Txk, Txlna, Txnrd2, Tysnd1, Ubap1l, Ubc, Ube2b, Ube2c, Ube2d2b, Ube2d3, Ube2e3, Ube2j1, Ube2q1, Ube2s, Ube2z, Ube3c, Ube4a, Ubfd1, Uba52, Ubl4a, Ubl7, Ubqln4, Ubxn1,
Ubxn6, Uchl4, Uckl1, Ufl1, Ufm1, Ugt1a2, Ugt1a5, Unc50, Upf3b, Upp2, Uqcrc1, Uqcrc2, Urb2, Usb1, Usp21, Usp40, Utp20, Utp25, Utrn, Uvssa, Vamp2, Vamp3, Vamp8, Vcpip1, Vcpkmt,
Vdac2, Vegfd, Vipas39, Vmn1r90, Vmo1, Vsig2, Vxn, Wdr3, Wdr45b, Wfikkn1, Wipf3, Wnk4, Wrnip1, Xab2, Xaf1, Xbp1, Xpc, Xtbd1, Yif1a, Yipf1, Yipf2, Yipf3, Yod1, Ypel3, Ythdf1,
Ythdf2, Ywhab, Ywhag, Yy2, Zbed6, Zbtb11os1, Zbtb20, Zbtb22, Zbtb41, Zbtb6, Zbtb8os, Zbtb9, Zc2hc1b, Zdhhc4, Zdhhc6, Zdhhc7, Zdhhc9, Zfand2a, Zfand2b, Zfas1, Zfp30, Zfp322a, Zfp35, Zfp36l2, Zfp39,
Zfp40, Zfp451, Zfp46, Zfp524, Zfp551, Zfp553, Zfp606, Zfp612, Zfp617, Zfp629, Zfp637, Zfp646, Zfp652, Zfp653, Zfp654, Zfp655, Zfp668, Zfp68, Zfp688, Zfp689, Zfp703, Zfp706, Zfp708, Zfp715, Zfp72,
Zfp74, Zfp740, Zfp746, Zfp775, Zfp874a, Zfp942, Zfp943, Zfp945, Zfp952, Zfp959, Zfpl1, Zfyve9, Zmat2, Zmat5, Zmym2, Znfx1, Zranb1, Zranb2, Zscan25, Zup1, Zwint, Zxdc, Zyx
